microRNA set: positive regulation by symbiont of host autophagy
Species: Homo sapiens
Database: miEAA, miRPathDB GO Biological process mature

microRNAs (1):
hsa-miR-320c
